microRNA set: guanylate cyclase complex, soluble (GO:0008074)
Species: Homo sapiens
Database: miEAA, GO Annotations indirect mature

microRNAs (13):
hsa-miR-1288-5p, hsa-miR-145-3p, hsa-miR-186-5p, hsa-miR-330-3p, hsa-miR-335-5p, hsa-miR-3614-5p, hsa-miR-3619-3p, hsa-miR-3917, hsa-miR-412-3p, hsa-miR-625-3p, hsa-miR-6500-3p, hsa-miR-6512-5p, hsa-miR-7705
